microRNA set: regulation of pronephros size (GO:0035565)
Species: Homo sapiens
Database: miEAA, GO Annotations indirect mature

microRNAs (6):
hsa-miR-192-5p hsa-miR-320a-3p hsa-miR-23a-3p hsa-miR-215-5p hsa-miR-200c-3p hsa-miR-15b-5p
